male infertility due to globozoospermia
Rattus norvegicus, Rat Genome Database disease ontology annotations

A spermatogenic failure characterized by male infertility caused by the majority of spermatozoa having round heads and acrosome defects.

Identifier: DOID:0112312
Synonyms: globozoospermia; globozoospermias; globozoospermia syndrome; male infertility due to round-headed spermatozoa
Parent terms: is a spermatogenic failure; is a Teratozoospermia
Child terms with annotated genes: spermatogenic failure 6 (1); spermatogenic failure 66 (1); spermatogenic failure 67 (1); spermatogenic failure 85 (1); spermatogenic failure 9 (1)
Evidence codes: ISO sequence orthology; ISS sequence or structural similarity

Genes annotated directly (2):
- Hsp90b1 (heat shock protein 90 beta family member 1): ISS from MouseDO
- Dpy19l2 (dpy-19 like 2): ISO from ClinVar PMID:25741868

Further genes annotated to more specific terms (4):
- Zpbp (zona pellucida binding protein)
- Spata16 (spermatogenesis associated 16)
- Ccdc62 (coiled-coil domain containing 62)
- Spaca1 (sperm acrosome associated 1)
